microRNA set: neutrophil clearance (GO:0097350)
Species: Mus musculus
Database: miEAA, GO Annotations indirect mature

microRNAs (28):
mmu-let-7b-5p, mmu-miR-1199-5p, mmu-miR-1224-5p, mmu-miR-142a-3p, mmu-miR-149-5p, mmu-miR-1896, mmu-miR-1930-5p, mmu-miR-1967, mmu-miR-212-3p, mmu-miR-216a-5p, mmu-miR-216b-5p, mmu-miR-290a-5p, mmu-miR-292a-5p, mmu-miR-298-5p, mmu-miR-3064-5p, mmu-miR-3085-3p, mmu-miR-3112-5p, mmu-miR-340-3p, mmu-miR-343, mmu-miR-3473c, mmu-miR-34b-5p, mmu-miR-376b-3p, mmu-miR-466l-3p, mmu-miR-706, mmu-miR-709,
mmu-miR-742-3p, mmu-miR-760-3p, mmu-miR-7b-5p
